ENPP3 (ectonucleotide pyrophosphatase/phosphodiesterase 3)
Homo sapiens, KEA3, PhosphoSitePlus 2021 library

Content: substrates from PhosphoSitePlus

Substrates (1):
ENPP3
